Organism: Canis lupus familiaris
Source: Gene Ontology annotations
Aspect: cellular component
Evidence codes: IEA electronic annotation

Genes annotated directly (2):
- YAP1 (Yes1 associated transcriptional regulator): part of, IEA
- TEAD2 (TEA domain transcription factor 2): part of, IEA

GO term: TEAD-YAP complex
A transcription factor complex that is composed of the one DNA binding protein of the TEAD family and the transcriptional coactivator YAP.
Identifier: GO:0140552
Parent terms: is a RNA polymerase II transcription regulator complex
